Organism: Rattus norvegicus
Source: Gene Ontology annotations
Aspect: cellular component
Evidence codes: ISO sequence orthology

Genes annotated directly (2):
- Actg1 (actin, gamma 1): located in, ISO
- Actg1l1 (actin, gamma 1 like 1): located in, ISO

GO term: basal body patch
The region in the apical portion of multiciliated epithelial cells where the ciliary basal bodies cluster.
Identifier: GO:0120220
Synonyms: centriolar patch
Parent terms: is a cellular anatomical structure; part of apical part of cell
